# abnormal chemokine secretion

Organism: Mus musculus
Source: Mouse Genome Informatics, Mammalian Phenotype annotations of single-gene genotypes

anomaly in the production or cellular release of any of the class of pro-inflammatory cytokines that attract and activate leukocytes

Genes whose perturbation gives this phenotype (61):
- Abcg1 (ATP binding cassette subfamily G member 1): Abcg1<tm1Dgen>/Abcg1<tm1Dgen> PMID:17992262
- Asah1 (N-acylsphingosine amidohydrolase 1): Asah1<tm1Medin>/Asah1<tm1Medin> PMID:23681708
- Card9 (caspase recruitment domain family, member 9): Card9<tm1Tks>/Card9<tm1Tks> PMID:18776906
- Cav1 (caveolin 1, caveolae protein): Cav1<tm1Mls>/Cav1<tm1Mls> PMID:16982844
- Ccl2 (C-C motif chemokine ligand 2): Ccl2<tm1Rol>/Ccl2<tm1Rol> PMID:19641140; Ccl2<tm1.1Tyos>/Ccl2<tm1.1Tyos> PMID:19641140; Ccl2<tm1Tyos>/Ccl2<tm1Tyos> PMID:19641140
- Ccr1 (C-C motif chemokine receptor 1): Ccr1<tm1Cge>/Ccr1<tm1Cge> PMID:15557190
- Ccr2 (C-C motif chemokine receptor 2): Ccr2<tm1Mae>/Ccr2<tm1Mae> PMID:19641140
- Ccr4 (C-C motif chemokine receptor 4): Ccr4<tm1Pwr>/Ccr4<tm1Pwr> PMID:10811868
- Cd274 (CD274 antigen): Cd274<tm1Lpc>/Cd274<tm1Lpc> PMID:20051242
- Cd300a (CD300A molecule): Cd300a<tm1Shib>/Cd300a<tm1Shib> PMID:22826299
- Cd44 (CD44 antigen): Cd44<tm1Mak>/Cd44<tm1Mak> PMID:19901064
- Clec12a (C-type lectin domain family 12, member a): Clec12a<tm1Jrld>/Clec12a<tm1Jrld> PMID:24631154
- Clec4d (C-type lectin domain family 4, member d): Clec4d<tm1.1Shoy>/Clec4d<tm1.1Shoy> PMID:23602766
- Clec4e (C-type lectin domain family 4, member e): Clec4e<tm1Tks>/Clec4e<tm1Tks> PMID:19171887; Clec4e<tm1Tks>/Clec4e<tm1Tks> PMID:23602766
- Clec4n (C-type lectin domain family 4, member n): Clec4n<tm1.2Mgne>/Clec4n<tm1.2Mgne> PMID:24343653
- Clic4 (chloride intracellular channel 4): Clic4<tm1.1Aidi>/Clic4<tm1.1Aidi> PMID:21469130
- Dusp1 (dual specificity phosphatase 1): Dusp1<tm1Brv>/Dusp1<tm1Brv> PMID:20483921
- F3 (coagulation factor III, tissue factor): F3<tm1Gjb>/F3<+> PMID:15613025
- Fastk (Fas-activated serine/threonine kinase): Fastk<tm1.1Andp>/Fastk<tm1.1Andp> PMID:20363972
- Fcer1g (Fc receptor, IgE, high affinity I, gamma polypeptide): Fcer1g<tm1Tks>/Fcer1g<tm1Tks> PMID:18776906; Fcer1g<tm1Tks>/Fcer1g<tm1Tks> PMID:23602766
- Gpr34 (G protein-coupled receptor 34): Gpr34<tm1.1Shbg>/Gpr34<tm1.1Shbg> PMID:21097509
- Grn (granulin): Grn<tm1.1Aidi>/Grn<tm1.1Aidi> PMID:20026663
- Hspb1 (heat shock protein family B (small) member 1): Hspb1<tm1.1Jdn>/Hspb1<tm1.1Jdn> PMID:24143227
- Ido2 (indoleamine 2,3-dioxygenase 2): Ido2<tm1.2Gcp>/Ido2<tm1.2Gcp> PMID:24402311
- Ikbkg (inhibitor of kappaB kinase gamma): Ikbkg<tm1Dwb>/Ikbkg<tm1Dwb> PMID:18490708
- Il17b (interleukin 17B): Il17b<Gt(371C12)Cmhd>/Il17b<Gt(371C12)Cmhd> PMID:25888259
- Il17rb (interleukin 17 receptor B): Il17rb<tm1Lex>/Il17rb<tm1Lex> PMID:20231694
- Il25 (interleukin 25): Il25<tm1.1Cdon>/Il25<tm1.1Cdon> PMID:25888259
- Irak4 (interleukin-1 receptor-associated kinase 4): Irak4<tm1Gram>/Irak4<tm1Gram> PMID:17337443; Irak4<tm1Lix>/Irak4<tm1Lix> PMID:17470642
- Lep (leptin): Lep<ob>/Lep<ob> PMID:17023554
- Lepr (leptin receptor): Lepr<db>/Lepr<db> PMID:17023554
- Mcoln2 (mucolipin 2): Mcoln2<tm1e.1(KOMP)Wtsi>/Mcoln2<tm1e.1(KOMP)Wtsi> PMID:26432893
- Mir378b (microRNA 378b): Mir378b<em#Yoo>/Mir378b<em#Yoo> PMID:34067003
- Mmp28 (matrix metallopeptidase 28 (epilysin)): Mmp28<tm1Mani>/Mmp28<tm1Mani> PMID:19265166
- Myd88 (myeloid differentiation primary response gene 88): Myd88<tm1Aki>/Myd88<tm1Aki> PMID:16244651; Myd88<tm1Aki>/Myd88<tm1Aki> PMID:18776906
- Nod1 (nucleotide-binding oligomerization domain containing 1): Nod1<tm1Inoh>/Nod1<tm1Inoh> PMID:16418393
- Otud3 (OTU domain containing 3): Otud3<em1Nju>/Otud3<em1Nju> PMID:32679077
- Pglyrp1 (peptidoglycan recognition protein 1): Pglyrp1<tm1Rdz>/Pglyrp1<tm1Rdz> PMID:20709292
- Pglyrp2 (peptidoglycan recognition protein 2): Pglyrp2<tm1Rdz>/Pglyrp2<tm1Rdz> PMID:20709292
- Pglyrp3 (peptidoglycan recognition protein 3): Pglyrp3<tm1Rdz>/Pglyrp3<tm1Rdz> PMID:20709292
- Pglyrp4 (peptidoglycan recognition protein 4): Pglyrp4<tm1Rdz>/Pglyrp4<tm1Rdz> PMID:20709292
- Ptprc (protein tyrosine phosphatase receptor type C): Ptprc<tm1Tyb>/Ptprc<tm1Tyb> PMID:15867094
- Rag2 (recombination activating gene 2): Rag2<tm1Fwa>/Rag2<tm1Fwa> PMID:17082625
- Ramp1 (receptor (calcitonin) activity modifying protein 1): Ramp1<tm1.1Tsuj>/Ramp1<tm1.1Tsuj> PMID:17923674
- Retnla (resistin like alpha): Retnla<tm1Mer>/Retnla<tm1Mer> PMID:19201890
- Selplg (selectin, platelet (p-selectin) ligand): Selplg<tm1Rpmc>/Selplg<tm1Rpmc> PMID:12869507
- Serpinb1a (serine (or cysteine) peptidase inhibitor, clade B, member 1a): Serpinb1a<tm1.1Cben>/Serpinb1a<tm1.1Cben> PMID:17664292
- Sigirr (single immunoglobulin and toll-interleukin 1 receptor (TIR) domain): Sigirr<tm1Lix>/Sigirr<tm1Lix> PMID:12925853; Sigirr<tm1Mant>/Sigirr<tm1Mant> PMID:14993616
- Slc37a4 (solute carrier family 37 (glucose-6-phosphate transporter), member 4): Slc37a4<tm1Jyc>/Slc37a4<tm1Jyc> PMID:12925567
- Smpdl3b (sphingomyelin phosphodiesterase, acid-like 3B): Smpdl3b<tm1a(EUCOMM)Wtsi>/Smpdl3b<tm1a(EUCOMM)Wtsi> PMID:26095358
- Snx8 (sorting nexin 8): Snx8<tm1Hbsh>/Snx8<tm1Hbsh> PMID:29180417
- Socs4 (suppressor of cytokine signaling 4): Socs4<m1Nch>/Socs4<m1Nch> PMID:24809749
- Tnf (tumor necrosis factor): Tnf<tm1Ljo>/Tnf<tm1Ljo> PMID:15664162; Tnf<tm1Gkl>/Tnf<tm1Gkl> PMID:15664162
- Tnfaip3 (tumor necrosis factor, alpha-induced protein 3): Tnfaip3<tm3.1Ama>/Tnfaip3<tm3.1Ama> PMID:23602765; Tnfaip3<tm4.1Ama>/Tnfaip3<tm4.1Ama> PMID:23602765
- Tnfrsf12a (tumor necrosis factor receptor superfamily, member 12a): Tnfrsf12a<tm1Biib>/Tnfrsf12a<tm1Biib> PMID:16424220
- Tnfrsf1a (tumor necrosis factor receptor superfamily, member 1a): Tnfrsf1a<tm2.1Rsie>/Tnfrsf1a<tm2.1Rsie> PMID:20457915; Tnfrsf1a<tm1Rsie>/Tnfrsf1a<tm1Rsie> PMID:20457915; Tnfrsf1a<tm1Imx>/Tnfrsf1a<tm1Imx> PMID:20457915
- Tril (TLR4 interactor with leucine-rich repeats): Tril<tm1.1Kaf>/Tril<tm1.1Kaf> PMID:25015823
- Trim8 (tripartite motif-containing 8): Trim8<tm1Hbsh>/Trim8<tm1Hbsh> PMID:28747347
- Trpv1 (transient receptor potential cation channel, subfamily V, member 1): Trpv1<tm1Jul>/Trpv1<tm1Jul> PMID:19794112
- Vdr (vitamin D (1,25-dihydroxyvitamin D3) receptor): Vdr<tm1Ska>/Vdr<tm1Ska> PMID:17959935
- Zc3h12a (zinc finger CCCH type containing 12A): Zc3h12a<tm1Fum>/Zc3h12a<tm1Fum> PMID:21115689

Further genes annotated to more specific terms (1):
Ifi44

Identifier: MP:0008722
Parent terms: is a abnormal cytokine secretion
Child terms with annotated genes: abnormal CXCL10 secretion (2)
